Zymomonas mobilis subsp. mobilis ZM4 = ATCC 31821: curated Gene Ontology annotations
Source: UniProt-GOA
Evidence codes: EXP inferred from experiment; IDA direct assay; IGI genetic interaction; ISS sequence or structural similarity

L-tyrosine biosynthetic process (biological process, GO:0006571)
- tyrC (Cyclohexadienyl dehydrogenase): involved in, IGI with UniProtKB:P07023 PMID:7916685

negative regulation of phosphate metabolic process (biological process, GO:0045936)
- phoU (Phosphate-specific transport system accessory protein PhoU homolog): involved in, ISS

negative regulation of phosphate transmembrane transport (biological process, GO:2000186)
- phoU: involved in, ISS

1-deoxy-D-xylulose-5-phosphate reductoisomerase activity (molecular function, GO:0030604)
- dxr (1-deoxy-D-xylulose 5-phosphate reductoisomerase): enables, EXP PMID:11004410

2-dehydro-3-deoxy-phosphogluconate aldolase activity (molecular function, GO:0008675)
- eda (2-dehydro-3-deoxy-phosphogluconate aldolase): enables, EXP PMID:1809834

23S rRNA pseudouridine(1911/1915/1917) synthase activity (molecular function, GO:0160140)
- rluD (Ribosomal large subunit pseudouridine synthase D): enables, ISS

L-histidinol-phosphate:2-oxoglutarate transaminase activity (molecular function, GO:0004400)
- hisC (Histidinol-phosphate aminotransferase): enables, EXP PMID:7883715

NAD binding (molecular function, GO:0051287)
- gap (Glyceraldehyde-3-phosphate dehydrogenase): enables, ISS

NAD+ binding (molecular function, GO:0070403)
- tyrC: enables, IDA PMID:7916685

cyclohexadienyl dehydrogenase activity (molecular function, GO:0047794)
- tyrC: enables, IDA PMID:7916685

ethanol dehydrogenase (NAD+) activity (molecular function, GO:0120542)
- adhB (Alcohol dehydrogenase 2): enables, EXP PMID:2935393

gluconolactonase activity (molecular function, GO:0004341)
- gnl (Gluconolactonase): enables, IDA PMID:1482681

glyceraldehyde-3-phosphate dehydrogenase (NAD+) (phosphorylating) activity (molecular function, GO:0004365)
- gap: enables, ISS

levansucrase activity (molecular function, GO:0050053)
- sacB (Levansucrase): enables, EXP PMID:12359071

phosphogluconate dehydratase activity (molecular function, GO:0004456)
- edd (Phosphogluconate dehydratase): enables, EXP PMID:2254282

phosphopyruvate hydratase activity (molecular function, GO:0004634)
- eno (Enolase): enables, EXP PMID:3026343

prephenate dehydrogenase (NAD+) activity (molecular function, GO:0008977)
- tyrC: enables, IDA PMID:7916685

protein homodimerization activity (molecular function, GO:0042803)
- phoU: enables, ISS
- tyrC: enables, IDA PMID:7916685

cytoplasm (cellular component, GO:0005737)
- phoU: located in, ISS
- rluD: located in, ISS
- eda: located in, ISS
